Organism: Gallus gallus
Source: Gene Ontology annotations
Aspect: biological process
Evidence codes: IEA electronic annotation

Genes annotated directly (1):
- CAT (catalase): involved in, IEA

GO term: cellular detoxification of hydrogen peroxide
Any process that reduces or removes the toxicity of hydrogen peroxide in a cell. These include transport of hydrogen peroxide away from sensitive areas and to compartments or complexes whose purpose is sequestration.
Identifier: GO:0061692
Parent terms: is a detoxification of hydrogen peroxide; is a cellular oxidant detoxification; part of cellular response to hydrogen peroxide
